celecoxib
Homo sapiens, DSigDB

Evidence: approved drug, ChEMBL activity

Targets (5):
- RORC (RAR related orphan receptor C): Potency 33491.5 nM
- PTGES (prostaglandin E synthase)
- STAT3 (signal transducer and activator of transcription 3)
- NFE2L2 (NFE2 like bZIP transcription factor 2): Potency 66824.2 nM
- CYP3A4 (cytochrome P450 family 3 subfamily A member 4): Potency 15848.9 nM
